# Disinhibition of SNARE formation

Organism: Rattus norvegicus
Source: Reactome, Enrichment Map gene sets
Note: members projected from human orthologs

Genes (5):
- Prkcb (protein kinase C, beta)
- Prkcg (protein kinase C, gamma)
- Stx4 (syntaxin 4)
- Prkca (protein kinase C, alpha)
- Stxbp3 (syntaxin binding protein 3)

Identifier: R-RNO-114516.1
